Organism: Homo sapiens
Source: Gene Ontology annotations
Aspect: biological process
Evidence codes: IBA biological aspect of ancestor; IDA direct assay; IEA electronic annotation; IGI genetic interaction

Genes annotated directly (6):
- CASP1 (caspase 1): involved in, IGI with UniProtKB:P10749, NLRC4 (has input IL1B; part of interleukin-1 beta production) PMID:15882992
- CSTL1 (cystatin like 1): involved in, IBA; IEA
- ADAM10 (ADAM metallopeptidase domain 10): involved in, IEA
- BACE1 (beta-secretase 1): involved in, IEA
- MEP1A (meprin A subunit alpha): acts upstream of or within, IDA PMID:22923609 | involved in, IDA PMID:22923609; IBA
- ADAM17 (ADAM metallopeptidase domain 17): involved in, IEA

Further genes annotated to more specific terms (37):
- ACE (angiotensin I converting enzyme)
- ACE2 (angiotensin converting enzyme 2)
- ANPEP (alanyl aminopeptidase, membrane)
- ATP6AP2 (ATPase H+ transporting accessory protein 2)
- BACE2 (beta-secretase 2)
- BCHE (butyrylcholinesterase)
- CMA1 (chymase 1)
- CORIN (corin, serine peptidase)
- CPA3 (carboxypeptidase A3)
- CTSG (cathepsin G)
- CTSL (cathepsin L)
- CTSZ (cathepsin Z)
- DPP4 (dipeptidyl peptidase 4)
- ECE1 (endothelin converting enzyme 1)
- ECE2 (endothelin converting enzyme 2)
- EEF1AKMT4-ECE2 (EEF1AKMT4-ECE2 readthrough)
- ENPEP (glutamyl aminopeptidase)
- ERO1B (endoplasmic reticulum oxidoreductase 1 beta)
- FURIN (furin, paired basic amino acid cleaving enzyme)
- MBOAT4 (membrane bound ghrelin O-acyltransferase MBOAT4)
- MME (membrane metalloendopeptidase)
- P4HB (prolyl 4-hydroxylase subunit beta)
- PCSK1 (proprotein convertase subtilisin/kexin type 1)
- PCSK1N (proprotein convertase subtilisin/kexin type 1 inhibitor)
- PCSK2 (proprotein convertase subtilisin/kexin type 2)
- PCSK4 (proprotein convertase subtilisin/kexin type 4)
- PCSK5 (proprotein convertase subtilisin/kexin type 5)
- PCSK6 (proprotein convertase subtilisin/kexin type 6)
- PCSK7 (proprotein convertase subtilisin/kexin type 7)
- PLA2G7 (phospholipase A2 group VII)
- PRCP (prolylcarboxypeptidase)
- PREP (prolyl endopeptidase)
- REN (renin)
- SCG5 (secretogranin V)
- SLC30A5 (solute carrier family 30 member 5)
- SLC30A8 (solute carrier family 30 member 8)
- YIPF5 (Yip1 domain family member 5)

GO term: signaling receptor ligand precursor processing
The cleavage of a peptide bond in a precursor form of a signaling receptor ligand, resulting in the mature (active) form of the ligand.
Identifier: GO:0140448
Parent terms: is a protein processing
Child terms with annotated genes: peptide hormone processing (39); neuropeptide processing (1); cytokine precursor processing (5)
